Crystal violet CTD 00006023
Homo sapiens, Enrichr library DSigDB

Set type: genes related to a drug: targets, kinase assay hits, perturbation signatures and literature links
Resource: http://tanlab.ucdenver.edu/DSigDB/DSigDBv1.0/

Genes (25):
AHR, APP, AR, BLM, CYP19A1, CYP3A4, ESR1, GAPDH, GBA1, GSTP1, HSPB1, KCNH2, MAPK1, MAPT, NFE2L2, NR1H4, PPARG, RECQL, SLC22A2, SNCA, TDP1, THRB, USP1, USP2, VDR
